microRNA set: GO0007286 spermatid development
Species: Mus musculus
Database: miEAA, miRWalk GO mature

microRNAs (23):
- mmu-let-7b-5p
- mmu-miR-494-3p
- mmu-miR-23b-3p
- mmu-miR-149-5p
- mmu-miR-181a-5p
- mmu-miR-30e-5p
- mmu-miR-223-3p
- mmu-miR-19b-3p
- mmu-miR-15a-5p
- mmu-miR-541-5p
- mmu-miR-301b-3p
- mmu-miR-190a-5p
- mmu-miR-425-5p
- mmu-miR-324-3p
- mmu-miR-26a-5p
- mmu-miR-758-3p
- mmu-miR-297a-5p
- mmu-miR-23a-3p
- mmu-miR-221-3p
- mmu-miR-124-3p
- mmu-miR-222-3p
- mmu-miR-340-5p
- mmu-miR-17-5p
